membrane raft distribution
Bos taurus, Gene Ontology annotations

The process that establishes the spatial arrangement of membrane rafts within a cellular membrane.

Identifier: GO:0031580
Synonyms: lipid raft distribution
Parent terms: is a membrane raft organization; is a membrane raft localization
Child terms with annotated genes: plasma membrane raft distribution (1)
Aspect: biological process
Evidence codes: IMP mutant phenotype; ISS sequence or structural similarity

Genes annotated directly (2):
- NAXE (NAD(P)HX epimerase): involved in, ISS
- VAMP2 (vesicle associated membrane protein 2): involved in, IMP PMID:21926345

Further genes annotated to more specific terms (1):
- PTPRC (protein tyrosine phosphatase receptor type C)
